GO0045743 positive regulation of fibroblast growth factor receptor signaling pathway
Homo sapiens, miEAA, miRWalk GO mature

microRNAs (22):
hsa-let-7b-5p hsa-miR-1-3p hsa-miR-1226-3p hsa-miR-124-3p hsa-miR-125b-5p hsa-miR-146b-3p hsa-miR-155-5p hsa-miR-17-5p hsa-miR-197-3p hsa-miR-200a-3p hsa-miR-214-3p hsa-miR-221-3p hsa-miR-26b-5p hsa-miR-30a-5p hsa-miR-331-3p hsa-miR-335-5p hsa-miR-34a-5p hsa-miR-455-3p hsa-miR-484 hsa-miR-532-3p hsa-miR-744-5p hsa-miR-9-5p
